# reorganization

Organism: Homo sapiens
Source: Harmonizome dataset GeneRIF Biological Term Annotations
Set type: biological term
Association: gene-biological term associations from literature-supported statements describing functions of genes
Measurement: association by literature curation

Genes (208):
PRKCA, ARHGEF12, ITGA4, PPARG, RHOA, GRK3, CDC42, SSRP1, ICAM1, EPHA4, PALLD, STIM1, KCNA2, APP, SH2B1, FNBP1, TIMP1, DTNA, VIM, APOA1, F8, PARVB, PAK2, AHSP, NF1,
VIL1, GLB1, SELP, NREP, LGALS1, DMD, APOE, PTPN6, FES, IL2, CDKN1B, IL1B, ROCK1, KIR2DL1, ID1, ITGB1, NOX1, CD44, PDXP, CDK5, ITGA2B, ARHGEF7, PML, ARL4A, SRC,
CXCL9, TM4SF5, PCSK5, CAPN2, CXCL11, CSF3, YWHAQ, RAC1, PDCD1, ITGB3, PPP3CA, DISC1, VEGFA, TGFB1, MAPK3, SLCO5A1, H2AZ1, PLAT, PAEP, KATNA1, PTK2, PIK3CA, MFGE8, MISP, RHOB,
EPHB1, HDAC6, CCNB1, EDN1, VCL, EFNB1, ARF6, BID, TLR8, PLXNB1, CRTC2, NCKIPSD, HSPB1, TBC1D21, DYNLL1, FN1, GDNF, ARHGEF25, P2RY12, EGFR, KLK3, BAIAP2, TNFRSF6B, AGER, BRMS1,
TGM2, CST3, MAP2K1, SLC2A1, BCR, BSG, MINK1, RHOD, BMP2, TACR1, WAS, SLC5A1, VAV1, MUC1, GIT1, DIAPH1, ABL1, CSF2, ACTN1, ACTB, VASP, VPS4A, KRT18, IQGAP2, CORO1A,
LEP, CCN3, LRFN4, GFAP, FGF2, CRYAB, NEDD9, CCN1, RET, ITGAV, DOCK1, MRTFA, MAPK1, F2RL1, KRT8, INSR, ARHGAP32, SAFB, MARK2, INS, VHL, DAXX, SMAD3, CCR5, ACTG1,
GCKR, AKT1, ADM, CAMK2D, DNMT3L, PTK2B, TBXA2R, IGSF8, NCK1, BCAR3, CRKL, CD99, LMNB1, TNF, SLC2A4, CDK1, MAGED1, TBCB, PSEN1, SNRPE, DLC1, CFL1, HEXB, NET1, WASF2,
MTOR, RIC8A, RND3, NHERF1, NEUROG1, GATA1, ACTN4, BIRC2, AR, CD63, F2R, TOR1B, NOS2, RAPGEF3, PLCG2, PAK1, GJA1, ARHGEF2, CRK, PKP2, SPECC1L, PLEKHG5, CBL, HBB, PDIA2,
FLNA, DNM1L, CTNNB1, KLRK1, PXN, AQP2, CDH5, LGALS3
